ubiquitin-protein transferase activator activity
Aspergillus nidulans FGSC A4, Gene Ontology annotations

Binds to and increases the activity of a ubiquitin-protein transferase.

Identifier: GO:0097027
Parent terms: is a enzyme activator activity; is a ubiquitin-protein transferase regulator activity
Child terms with annotated genes: ubiquitin ligase activator activity (4)
Aspect: molecular function
Evidence codes: IEA electronic annotation

Genes annotated directly (3):
- ANIA_00814 (protein cdc20): enables, IEA
- ANIA_01982 (WD40 repeat domain-containing protein): enables, IEA
- ANIA_02965 (protein cdhA): enables, IEA

Further genes annotated to more specific terms (1):
pex12
